Organism: Homo sapiens
Source: miEAA, miRPathDB Reactome mature

microRNAs (15):
- hsa-miR-99a-5p
- hsa-miR-193b-3p
- hsa-miR-4649-5p
- hsa-miR-651-3p
- hsa-miR-615-3p
- hsa-miR-92a-3p
- hsa-miR-488-3p
- hsa-miR-331-3p
- hsa-miR-324-5p
- hsa-miR-34a-5p
- hsa-miR-144-5p
- hsa-miR-186-5p
- hsa-miR-6729-5p
- hsa-miR-100-5p
- hsa-miR-653-5p

microRNA set: Switching of origins to a post-replicative state
